# GLRVL

Organism: Caenorhabditis elegans
Source: Alliance of Genome Resources curated wild-type expression

Set of six cells that form a thin cylindrical sheet between pharynx and ring neuropile; no chemical synapses, but gap junctions with muscle arms and RME motor neurons

Genes expressed here (12):
- dig-1 (Mesocentin): (Nematoda Life Stage, in situ reporter) PMID:16887823
- dop-2 (Dopamine receptor 2): (Nematoda Life Stage, in situ reporter) PMID:33378642
- egl-6 (G-protein coupled receptors family 1 profile domain-containing protein): (Nematoda Life Stage, in situ reporter) PMID:18806786
- emb-9 (Collagen alpha-1(IV) chain): (Nematoda Life Stage, immunohistochemistry) PMID:9166416
- fbl-1 (Fibulin-1): (Nematoda Life Stage, in situ reporter) PMID:16120639
- let-2 (Collagen alpha-2(IV) chain): (Nematoda Life Stage, immunohistochemistry) PMID:9166416
- lgc-55 (Ligand-Gated ion Channel): (Nematoda Life Stage, in situ reporter) PMID:19574391
- mig-6 (Papilin): (Nematoda Life Stage, expression assay) PMID:19297413
- ncam-1 (NCAM (neural cell adhesion molecule) homolog): (Nematoda Life Stage, in situ reporter) PMID:19341471
- nep-2 (Neprilysin-2): (Nematoda Life Stage, in situ reporter) PMID:20929849
- snf-11 (Transporter): (Nematoda Life Stage, in situ reporter) PMID:27740909
- unc-46 (Lysosome-associated membrane glycoprotein 5): (Nematoda Life Stage, in situ reporter) PMID:27740909

Identifier: WBbt:0004782
Parent terms: is a GLR
